Organism: Homo sapiens
Source: DisGeNET, all sources
Class: Disease or Syndrome

Score below 0.1, mostly text-mined (51):
MME, CD19, RUNX1, CD6, ETV6, PBX1, TCF3, CDKN2A, FLT3, NR3C1, ABL1, AKT1, ANPEP, BCL2, BTK, RUNX1T1, CD22, CD33, CDKN1B, CDKN2B, ENG, EPS15, ETV5, MECOM, EVPL,
IL1A, IL1B, IL7, IL15, KMT2A, AFF1, NUCLEOLIN, PAX5, PIK3CD, PTEN, TP53, TPBG, ZAP70, PAX8, TAF15, CDR3, GSTO1, PDLIM5, FBLIM1, FMN2, GOPC, DCLRE1C, ACD, ZNF384, LINC01194,
LINC02605

Disease: Childhood Pre-B Acute Lymphoblastic Leukemia
UMLS: C3896960
